CEP20 (Homo sapiens): relations recorded in curated interaction databases

CEP20 interacts with CCDC116 (IntAct/BioGRID) [PMID 32296183]; CCDC14 (IntAct/BioGRID) [PMID 26496610]; CEP128 (IntAct/BioGRID) [PMID 26638075]; CEP135 (IntAct/BioGRID) [PMID 26496610, 26638075]; CEP162 (IntAct/BioGRID) [PMID 26638075]; CEP290 (IntAct/BioGRID) [PMID 26638075]; CEP43 (IntAct/BioGRID) [PMID 26496610]; CEP63 (IntAct/BioGRID) [PMID 26638075]; CRYGD (BioGRID) [PMID 33961781]; CSNK1E (IntAct/BioGRID) [PMID 26496610]; DYNLL1 (IntAct/BioGRID) [PMID 26496610]; DYNLL2 (BioGRID) [PMID 33961781]; ELAVL1 (BioGRID) [PMID 19322201]; KIAA0753 (IntAct/BioGRID) [PMID 26638075, 33961781]; KRT83 (BioGRID) [PMID 33961781]; LIN7B (BioGRID) [PMID 33961781]; MRFAP1L1 (BioGRID) [PMID 33961781]; NIN (BioGRID) [PMID 28718761]; NINL (BioGRID) [PMID 28718761]; OFD1 (IntAct/BioGRID) [PMID 26496610, 26638075, 33961781]; PCM1 (IntAct/BioGRID) [PMID 20551181, 26638075, 34079125]; RET (BioGRID) [PMID 26638075, 34079125]; RYBP (IntAct) [PMID 34316702]; S100A1 (IntAct/BioGRID) [PMID 28765046, 31837246]; S100A11 (BioGRID) [PMID 28765046].
CEP20 interacts with S100A14 (IntAct) [PMID 31837246]; S100A2 (IntAct/BioGRID) [PMID 28765046, 31837246]; S100A3 (IntAct) [PMID 31837246]; S100A4 (IntAct/BioGRID) [PMID 28765046, 31837246]; S100A5 (IntAct) [PMID 31837246]; S100A6 (IntAct/BioGRID) [PMID 28765046, 31837246]; S100A7 (IntAct) [PMID 31837246]; S100A7A (IntAct) [PMID 31837246]; S100B (IntAct/BioGRID) [PMID 28765046, 31837246]; S100G (IntAct) [PMID 31837246]; S100P (IntAct) [PMID 31837246]; SLAIN2 (IntAct/BioGRID) [PMID 26496610]; TUBA1A (BioGRID) [PMID 28694353]; TYW1 (BioGRID) [PMID 33961781].
CEP20 is in a complex with KIAA0753 (CORUM) [PMID 26643951]; OFD1 (CORUM) [PMID 26643951].